# KLF6 human tf ARCHS4 coexpression

Organism: Homo sapiens
Source: Enrichr library ARCHS4 TFs Coexp
Set type: genes whose expression correlates most with the named gene across public RNA-seq samples
Resource: http://amp.pharm.mssm.edu/archs4

Genes (299):
AC093162.5, ACAP1, ACTBP6, ADCY7, ADGRE2, ADGRE5, AHR, AKAP13, AKNA, ALOX5, AMFR, AOAH, APBB1IP, APOL3, ARHGAP25, ARHGAP27, ARHGAP30, ARHGAP4, ARHGAP45, ARHGAP9, ARHGDIB, ARHGEF1, ARL4A, ARRDC2, ATF3,
ATP2A3, ATXN7, B2M, BCAS2P2, BHLHE40, BMAL1, BTG1, BTG2, BTN3A1, BTN3A3, C11orf21, C16orf54, CASP4, CASP8, CCDC69, CCDC88B, CCDC88C, CCR2, CCR6, CD244, CD300LF, CD53, CD69, CD83, CD84,
CDC42SE1, CENPCP1, CH507-42P11.8, CHMP1B, CIITA, CLK1, CMTM1, CORO7, CRYBG1, CSGALNACT2, CSRNP1, CTD-2022H16.3, CTD-2207O23.3, CXCR4, CXCR5, CXorf65, CYLD, CYTH1, CYTH4, CYTIP, DBNL, DEF6, DENND1C, DNAH1, DOCK10,
DOCK2, DOCK8, DUSP1, DUSP10, EIF1, ELF1, ELL, EMB, ERAP1, ERAP2, ERN1, ETS1, EVI2B, FBRS, FES, FGD2, FGD3, FLI1, FMNL1, FOSB, FOSL2, FUT4, GADD45B, GBP2, GIMAP2,
GIMAP6, GLIPR1, GMIP, GPR183, GPSM3, GRK2, GVINP1, HCG4P11, HCLS1, HECA, HLA-B, HLA-DMA, HLA-DRB1, HLA-E, HPGDS, ICOS, IER2, IKZF1, IKZF5, IL10RA, IL16, IL3RA, IL4I1, IL7R, INPP5D,
IRAK3, IRF1, IRF9, ITGA4, ITGAL, ITK, ITPRIP, ITSN2, JAK1, JAK3, JAML, JUN, JUNB, JUND, KDM2A, KDM6B, KLF13, KLF2, KLF4, KLRB1, KRT86, LAIR1, LAPTM5, LAT2, LCP1,
LCP2, LDLRAD4, LGALS9, LPAR5, LRCH4, LRRFIP1, LSP1, LST1, LTB4R, LYN, LYZ, MAP3K8, MBNL1, MCL1, MEF2D, MLLT6, MPEG1, MSN, MYADM, MYD88, MYLIP, MYO15B, MYO1G, MYO9B, N4BP2L1,
NBEAL2, NCKAP1L, NCR2, NECAP2, NFKB1, NFKBIA, NFKBIZ, NLRC3, NLRC5, NLRP3, NOD2, NR4A1, NR4A2, NR4A3, NRROS, OSTF1, OTUD1, P2RX1, P2RX7, P2RY8, PARP8, PARVG, PBXIP1, PELI1, PER1,
PHYKPL, PIK3CD, PIK3IP1, PIK3R1, PIK3R5, PLCB2, PLEK, PLEKHM1, PLEKHM1P1, PLK3, PNRC1, PPP1R15A, PPP1R15B, PRAM1, PRKCH, PSD4, PSTPIP1, PTK2B, PTPN22, PTPN6, PTPRC, PTPRE, RAB37, RAC2, RASAL3,
RASGRP2, RASSF1, RASSF5, RBL2, RCSD1, RELT, RGCC, RGS1, RILPL2, RIN3, RIPK1, RIPK2, RNF166, RNF168, RP11-488L18.4, RP11-591L14.1, RP11-686D22.10, RUNX1, RUNX3, SAMHD1, SASH3, SCML4, SH2B3, SH3BP2, SLC12A6,
SLFN5, SP100, SP110, SP140L, SRSF5, ST3GAL1, STAT6, STING1, STK10, STK17B, STX11, STXBP2, SUN2, SYK, SYNE3, SYTL1, TAGAP, TAMALIN, TAPBPL, TBC1D10C, TEP1, THEMIS, THEMIS2, TICAM1, TLE3,
TMC6, TMC8, TMEM71, TNFAIP3, TNFAIP8, TRADD, TRAF5, TRAPPC10, TRAT1, TRDC, TREM1, TRIM38, TSC22D3, TYK2, UBA7, VPS37B, WAS, WIPF1, XXBAC-BPG248L24.12, YPEL5, ZAP70, ZC3H12A, ZFP36, ZFP36L1
